Gene list: IALM
Species: Homo sapiens
Database: Harmonizome dataset CCLE Cell Line Gene CNV Profiles
Description: A immortal human cell line cell that has the characteristics: Japanese lung large cell carcinoma (Cell Line Ontology, CLO_0050075)
Set type: cell line
Association: gene-cell line associations by copy number variation of gene across cell lines
Measurement: copy number variation by microarray

High copy number (980):
HNRNPCL1, LOC649330, TAS2R46, PRB1, CDKN1B, GPR19, IFFO1, GAPDH, SCARNA10, MRPL51, NCAPD2, VAMP1, CD9, TNFRSF1A, PLEKHG6, SCNN1A, LTBR, PRB3, PRB4, HBEGF, PRAMEF2, MIR613, DDX47, MIR614, LOC100506314,
GPRC5D, APOLD1, FAM234B, HTR7P1, GSG1, RPL13AP20, GPRC5A, EMP1, LINC01559, GRIN2B, TAPBPL, CD27-AS1, CD27, LINC00987, PZP2P, PZP, DDX12P, LOC642846, LINC01252, LAG3, PTMS, GPR162, P3H3, GNB3, CD4,
CDCA3, SPSB2, TPI1, USP5, ING4, LRRC23, PIANP, NTF3, ACRBP, CREBL2, SCARNA11, NOP2, CHD4, LPAR5, MLF2, COPS7A, RPL13P5, DSTNP2, TAS2R30, M6PR, PHC1, KLRG1, RIMKLB, A2M-AS1, A2M,
LINC00612, HEBP1, NINJ2, ATN1, C12orf57, MIR200C, MIR141, PTPN6, ENO2, PHB2, SCARNA12, C1RL-AS1, C1R, RBP5, EMG1, C1RL, C1S, LPCAT3, ZNF384, CLEC4A, POU5F1P3, ZNF705A, NECAP1, CD163L1, FOXJ2,
C3AR1, APOBEC1, DPPA3, GDF3, CLEC4C, CD163, NANOG, NANOGNB, ACSM4, STK32B, TAS2R31, DUSP16, FAM66C, LOC100507424, RHNO1, CACNA1C-AS1, FOXM1, LOC283440, ITFG2, FKBP4, NRIP2, CACNA1C-IT3, CACNA1C-AS4, DCP1B, LINC00940,
MIR3649, LINC00942, FBXL14, WNT5B, CLEC6A, RAD52, CLSTN3, PEX5, KCNA1, KCNA5, ANO2, B4GALNT3, LOC574538, SLC6A12, ADAM28, CLEC4E, CLEC4D, AICDA, MFAP5, A2ML1, LOH12CR2, MANSC1, LRP6, BCL2L14, ETV6,
ATF7IP, LINC00937, TAS2R19, PRH2, TAS2R14, KLRA1P, TAS2R10, TAS2R9, TAS2R13, PRR4, PRH1, TAS2R50, TAS2R20, KLRC1, MAGOHB, OLR1, GABARAPL1, KLRD1, TAS2R43, TAS2R42, TAS2R8, TAS2R7, YBX3, ADIPOR2, LRTM2,
BORCS5, KCNA6, FERRY3, GALNT8, RAD51AP1, NDUFA9, DYRK4, FGF6, AKAP3, VWF, PARP11, PRMT8, IQSEC3, CRACR2A, TULP3, CLECL1, CLEC2D, CLEC1A, KLRF2, CLEC2B, CLEC2A, CLEC12B, CLEC9A, CLEC7A, CLEC12A,
KLRF1, CD69, CLEC1B, STYK1, KLRC4, KLRB1, LOC374443, WNK1, H4C16, H2AJ, WBP11, GUCY2C, PLBD1, TMEM52B, PRH1-PRR4, FGF23, CCDC77, KDM5A, MGST1, STRAP, SKP1P2, LMO3, TSPAN9, PRB2, SMCO3,
ART4, C12orf60, CACNA2D4, TIGAR, ERC1, EPS8, DERA, KLRC4-KLRK1, KLRK1, RERGL, ERP27, PDE6H, ARHGDIB, MGP, RERG, PTPRO, IPO8, LINC00941, SEC23A, GEMIN2, MIA2, LOC100288846, FBXO33, TRAPPC6B, PNN,
LRFN5, SLC2A3, SLC2A14, SLCO1B3, KLRC3, CAPZA3, PLCZ1, CAPRIN2, SLC25A21-AS1, LINC00639, MIR4503, MIR3974, RECQL, SPX, GOLT1B, PYROXD1, SLCO1C1, PDE3A, CLEC14A, SSTR1, FOXA1, PAX9, SLCO1B7, SLCO1B1, IAPP,
SLCO1A2, LDHB, GYS2, AEBP2, LOC100506393, EAPP, MIPOL1, GLB1L2, CFL2, IGBP1P1, NKX2-1, NKX2-8, BAZ1A, PLD4, AHNAK2, TEAD4, BRMS1L, PTCSC3, INSM2, NFKBIA, RALGAPA1, PIK3C2G, KCNJ8, PSMA6, SNX6,
FAM90A1, FAM86FP, PLEKHA5, FAM177A1, PRORP, PPP2R3C, SFTA3, MBIP, GPX7, ALG10, BEND3P3, CACNA1C, ABCC9, CMAS, SHISAL2A, DMRTA2, ORC1, PRPF38A, CC2D1B, OSBPL9, COA7, RNF11, ZYG11B, C1orf185, EPS15,
SYT10, RPS4Y2, CYP4A11, TTTY10, EIF1AY, CYP4X1, COL12A1, TRABD2B, ZYG11A, YARS2, FGD4, CDKN2C, H3-5, ZFYVE9, MIR761, NRDC, TUT4, CPLANE2, ARHGEF19, TTC39A, RBMY2EP, SRP54, TTTY5, RBMY2FP, SPATA21,
CYP4Z2P, CYP4B1, TMTC1, CYP4A22, CYP4Z1, MIR186, ZRANB2, ZRANB2-AS1, TTTY13, TXNDC12, KTI12, BTF3L4, RAB3B, FOXE3, FOXD2-AS1, FOXD2, CMPK1, ECHDC2, PODN, DNM1L, PKP2, SLC1A7, DMRTB1, SLC25A3P1, ETFBKMT,
AMN1, RESF1, ST8SIA1, LOC100506804, COX7A2, CDC50A, TAL1, PDZK1IP1, LINC00853, STIL, NECAP2, SZRD1, FAAHP1, TEX38, EFCAB14-AS1, EFCAB14, LMBRD1, ATPAF1, NEGR1-IT1, ELAVL4, SLC25A21, SCP2, MAGOH, CZIB, CPT2,
FOXG1, MIR5586, DENND5B-AS1, SKINT1L, SLC5A9, COL9A1, FBXO42, KDM5D, TXLNGY, BCORP1, TTTY14, KLHL42, EPHA2, TMEM51-AS1, KNCN, DMBX1, MKNK1-AS1, MOB3C, MKNK1, NSUN4, FAAH, TMEM69, HPDL, TOE1, MUTYH,
MMACHC, PRDX1, CCDC163, CCDC17, RPS15AP10, NASP, GPBP1L1, KLRC2, PTGER3, LOC100506071, COCH, OVCH1, LINC01551, UQCRHL, BEND5, LOC100507564, ETNK1, NDC1, C2CD5, COL19A1, ALG6, DLEU2L, ITGB3BP, CTRC, CASP9,
CELA2B, CELA2A, EFHD2, FILIP1, ZBTB17, SPEN, PGM1, SRARP, SPEN-AS1, CSF3R, FOXD3, SFTPA1, LINC00466, KCNQ5-AS1, SLC35D1, UROD, HECTD3, ZSWIM5, LRP8, LINC01144, TSPAN1, UQCRH, TESK2, POMGNT1, LURAP1,
LRRC41, RAD54L, AKR1A1, SCFD1, G2E3, IL23R, IL12RB2, SERBP1, RIMS1, KLHL27, C12orf71, SLC25A34, FBLIM1, TMEM82, FAM135A, MIR624, AP4S1, STRN3, HECTD1, PIN1P1, AGMAT, DNAJC16, EGLN3, C1orf141, DIO1,
IFT25, INSL5, DYNLT5, YIPF1, PTHLH, FAF1, MIR4422, ANKRD13C-DT, LRRC40, MIER1, SLC6A13, DNAI4, MIR5584, TMEM53, SDHAF4, LRRC7, CROCCP3, EVA1B, MNMIP1, RPE65, DEPDC1, EIF2B3, OGFRL1, STK40, MIR4632,
ZRANB2-DT, EEF1A1, SLC17A5, GLIS1, HSPB7, MIR3671, MIR101-1, SPTSSA, CD109, CFAP107, ERGIC2, FAR2, KHDC3L, OOEP, DDX43, AADACL4, PRAMEF12, NLGN4Y-AS1, NLGN4Y, DENND5B, PRKAA2, PLPP3, MANSC4, MRPS35, REP15,
TTC4, DDI2, MIR3117, AADACL3, FLJ13224, SINHCAF, RAVER2, ATG4C, DNAJC6, EFCAB7, ANGPTL3, KIF2C, SNORD46, RPS8, BEST4, SNORD38B, SNORD38A, SNORD55, PLK3, DYNLT4, BTBD19, DHRS3, PTCH2, FAM131C, AK4,
KHDC1L, LSM10, CCDC91, MRPS15, CLCNKB, ANKRD13C, LOC100507634, CLCNKA, CTH, MIR4255, MIR4282, PRAMEF1, DTD2, GPR33, RNF220, THRAP3, MIR1262, DIRAS3, MIR30C2, WLS, TACSTD2, MIR1911, MIR1298, OMA1, MIR4794,
RNU6-48P, TNFRSF1B, MIR30A, C8B, MED21, USP24, PRKD1, MIR5095, DPPA5, KHDC1, CGAS, LINC00472, SMAP1, MRPL37, CYB5R5, CDCP2, MIR4781, MROH7, FYB2, MROH7-TTC4, TMEM59, LDLRAD1, DOCK7, USP1, LEPROT,
L1TD1, ARMH1, KANK4, ADAM3A, GADD45A, DDX11-AS1, DDX11, OSCP1, SRSF11, KLF17, CHST11, GNG12, GRIK3, ACOT11, NFIA, HEATR5A, MYSM1, MTO1, HSD52, GNG12-AS1, DMAP1, CACHD1, ERI3, MIR1264, SNORA35,
MIR1912, MIR764, PARS2, ZC3H12A, MIR5581, MEAF6, SGIP1, TM7SF3, C8A, TCEANC2, LITATS1, SSBP3, VPS13D, JUN, BMAL2, PDE4B, PPFIBP1, JUN-DT, KC6, FHAD1, CCND2, TM2D1, FAM151A, B3GAT2, BSND,
TMEM61, MIR4426, PCSK9, ENPP4, PLA2G7, TDRD6, SLC25A27, MIR4711, CYP2J2, HOOK1, C1orf87, BHLHE41, MIR920, MAST2, ROR1, PPCS, MIR448, SNORD96B, MIR3978, NXT2, DAB1, FGFR1OP2, INTS13, PIK3C3, TTC22,
MIR586, ANKRD66, STK38L, RUNX2, MED8, HYI, SZT2, RSPO1, AGBL4, KCNQ5, B4GALT2, CCDC24, DPH2, ATP6V0B, IPO13, ARTN, SNIP1, DNALI1, ENPP5, TSPAN11, CYP39A1, MTF1, YRDC, C1orf122, MANEAL,
ARHGAP5-AS1, MIR4642, SLC6A9, LINC01343, RCAN2, ZMYND12, C1orf210, TMEM164, TRPC5OS, TRPC5, KCNE5, GUCY2F, GLO1, TNFRSF21, EPHA10, GNL2, SMCO2, NKRF, SEPTIN6, AIRIM, CDCA8, PPIH, CCDC30, YBX1, ZNF691,
LOC100129924, CLDN19, P3H1, C1orf50, SVBP, ERMAP, SLC2A1-DT, INPP5B, ARHGAP5, MRPL14, SLC29A1, AKAP6, DHCR24, SSPN, NPAS3, HSP90AB1, DRC5, TMEM151B, MIR4647, SLC35B2, NFKBIE, SPATS1, RASSF8-AS1, ZCCHC12, MIR3659,
OPN5, ADGRF4, RIMKLA, LINC03040, PTPRF, KDM4A, KDM4A-AS1, NUBPL, UBE2U, KAZN, MIR4329, AMOT, CAPN6, TMEM125, DCX, ALG13, CD2AP, ACSL4, FOXJ3, GUCA2B, GUCA2A, MEP1A, ELOVL1, CDC20, COL21A1,
PSMD10, UBE2A, STEEP1, MIR766, SLC2A1, LINC00477, AARS2, VEGFA, CAPN11, TMEM63B, CDC5L, DOCK11, LONRF3, EBNA1BP2, CFAP144, RASSF8, JAK1, POU3F1, FHL3, UTP11, SF3A3, HMGCLL1, ADGRF2P, BMP5, EDN2,
ADGRF1, TDRG1, CFAP57, LINC00951, MPL, TIE1, MID2, CLIC5, LINC01512, BEND6, TFAP2B, RIT2, GTPBP2, TFAP2D, COL4A6, ATG4A, VSIG1, SOWAHD, RPL39, SNORA69, UPF3B, RNF113A, NDUFA1, TBC1D3B, PTCHD4,
MRPS18A, KCNK5, GLP1R, SAYSD1, KCNK17, KCNK16, IL13RA1, MIR1277, WDR44, ITPR2, RBM33, CRISP2, PGK2, CRISP3, LOC100131047, RHAG, GUSBP4, RAB23, BAG2, ATP1B4, LHFPL1, CUL4B, TSC22D3, CRIPTO3, CHRDL1,
ADGRF5, NEDD4L, TEX13A, TMEM255A, RHOXF1, NKAPP1, ZBTB33, MOCS1, DAAM2, MIR4302, SERTM2, GNMT, RRP36, CUL7, MEA1, MRPL2, CNPY3, PEX6, PTCRA, PPP2R5D, KLHDC3, ST3GAL3, MAD2L1BP, APOBEC2, TSPO2,
OARD1, UNC5CL, TREML1, NFYA, ADCY10P1, ADGRB3, DNAH8, LMNTD1, PGRMC1, LRFN2, MIR3612, C6orf141, NEGR1, CT47A2, CT47A6, CT47A3, GLUD2, CT47A1, CT47A7, CT47A5, CT47A10, CT47A11, CT47A8, CT47A12, CT47A4,
CT47B1, CT47A9, MCTS1, C1GALT1C1, PLS3, SLC15A4, PAK3, RTL9, HIVEP3, GLT1D1, SLC22A7, CRIP3, TTBK1, TJAP1, DLK2, LRRC73, YIPF3, POLR1C, XPO5, ZNF318, ABCC10, POLH, KIAA1586, DNPH1, SRF,
CUL9, IRS4, TEX13B, LOC100190940, PIWIL1, SLC25A5, SLC25A5-AS1, RSPH9, CRISP1, TREM2, DEFB113, DEFB114, DEFB133, FZD10, FZD10-AS1, CT83, SLC6A14, KIAA1210, HCRTR2, GFRAL, KIF6, KLHL13, GLYATL3, SOX5, ZNF451,
LAMP2, HTR2C, AMMECR1, RRAGC, MYCBP

Low copy number (319):
PIP5K1B, METTL18, GPA33, NTMT2, SACK1F, MINDY4, POGK, LINC01142, MIR3119-2, MIR3119-1, FIRRM, FMO9P, HDAC6, ILDR2, MAEL, MAP7, SELE, INMT-MINDY4, PLB1, SCYL3, MIR557, TADA1, HSPA12A, SNTG2, LOC440700,
LOC100505795, FAM78B, MIR921, MIR3658, HSD17B7, GPR26, RGS4, FCRLA, MIR556, C1orf226, SPATA46, FCRLB, UHMK1, DUSP12, RGS5, MIR4654, MPC2, ANKRD36BP1, ADCY10, TIPRL, SFT2D2, STYXL2, CREG1, RPL31P11, MPP7,
FAIM, CHLSN, F5, NUF2, XCL2, LOC100505918, XCL1, DPT, TBX19, OR4F17, PXDN, MYT1L-AS1, FXN, OR2T2, SH2D1B, LMX1A, ARHGAP11B, LOC100288637, SLC6A1, UAP1, CCDC190, GALNT2, TMCO1, SELL, LMO7,
OLFML2B, ATF6, CD247, RCSD1, SLC19A2, BLZF1, CCDC181, GPR161, RFPL4A, CCDC66, DCAF6, LINC00626, KIF26B, ST6GAL1, PRSS3P2, ATP1B1, HSPA6, CFLAR-AS1, AOX1, KCTD18, LOC100507140, MAIP1, BZW1, TYW5, CFLAR,
HYCC2, FCGR2A, CASP8, TRAK2, RNASE6, RNASE1, EDDM3B, EDDM3A, OR6S1, POU2F1, NTM, LOC729732, TMEM237, FZD7, CDK15, STRADB, SUMO1, TRIM49, STX8, SATB2-AS1, SATB2, OR4F4, SGO2, ORC2, CASP10,
NIF3L1, CLK1, PPIL3, NDUFB3, AOX2P, SPATS2L, FCGR3A, MPZL1, ALDH9A1, MPP4, CATSPERT, CFAP44, LHFPL6, DDR2, CDCA7L, BICD1, ACP1, LOC100190986, NPIPB3, SMG1P3, SLC7A5P2, C2orf69, FLACC1, ANG, RNASE4,
PBX1, ALS2, PREP, RXRG, HSPA7, FCGR2C, LRRC52, CD99, LINC00102, CD99P1, TARS3, FCGR3B, NOS1AP, TMEM18, LINC01115, ALKAL2, TPO, OR4F15, OR4F6, PSPC1, OR4F13P, MIR4307, RABGAP1L, MGST3, SELP,
LOC400794, LAMA1, AKAP17A, ASMT, ZBED1, DHRSX, P2RY8, ASMTL, ASMTL-AS1, CSF2RA, SLC25A6, IL3RA, CRLF2, MIR3690, SH3YL1, SRPX, NFATC1, FCGR2B, KIFAP3, SLC2A9, UCK2, SHOX, EEF1DP3, GPATCH2, CDC73,
MIIP, FTCDNL1, GTPBP6, PLCXD1, LINC00685, PPP2R3B, MREG, FAM110C, SEPTIN14P20, SLC25A33, TNFRSF8, OR52N1, OR52N5, MIR4273, PGM5-AS1, PLOD1, MFN2, PABIR1, NOVA1, PRKACG, MYT1L, TMEM252, ZFAND5, FLJ20518, ALDH1A1,
GDA, PGM5, PCAT19, MIR204, C9orf57, CREBBP, CEMIP2, TMPRSS11E, OCLN, ABHD17B, PTAR1, CFAP95-DT, MAMDC2-AS1, MTMR7, SMC5-DT, ANXA1, KIR2DS4, C9orf85, SMC5, KLF9, ATP8A2, CFAP95, CASC15, ENTREP1, BANCR,
PRR5-ARHGAP8, GAS7, SYNE1, OTOAP1, PLCL1, ZNF717, THSD7A, TJP2, DCT, LOC100134317, TRPM3, NELL1, TGDS, UCHL3, COMMD6, TMC1, MIR17, MIR19A, MIR20A, MIR19B1, MIR18A, MIR17HG, MIR92A1, RYR2, SOX21,
GPR180, GPC6-AS2, LINC00665, KDM4B, LINC00379, LINC00410, GPC5-AS1, ACOD1, SPRY2, MYCBP2-AS1, NDFIP2-AS1, POU4F1, RBM26, RBM26-AS1, FBXL3, BTF3P11, LINC00433, SLITRK5, MIR4500, SLITRK6, NDFIP2, OBI1, LINC00331, MIR3665, CLN5,
KCTD12, KIR3DL1, ZNF726, PCDH17, MIR622, LINC00351, SLITRK1, TBC1D4, LINC00353, ZNF493, LINC00664, SLAIN1, LOC641367, ZNF100, SCEL, MIR4500HG, LMO7DN, HAVCR1P1, LINC00446
